Transcription factor: PAX7 (paired box 7)
Species: Homo sapiens
Database: ChEA3 tissue library, fibroblast
Content: genes co-expressed with the factor in samples of this tissue

Co-expressed genes (300):
CCKAR, TNN, GH1, FCER1G, TRAJ17, COL6A5, RP5-892F13.2, MYF5, RP1-57E3.1, OR10G3, RP11-583F24.5, CSTP1, MRGPRD, RP11-129I12.3, RP11-359P18.6, F13A1, COL6A6, SCT, TRAJ61, ODF1, ATP6V1G1P6, XIRP1, OR5BE1P, EDN3, OR52Y1P,
CH17-224D4.1, OR6C64P, RP11-466P24.5, XXBAC-BPG116M5.17, TRBV7-6, CCR1, CTD-2146O16.1, NFATC2, RP13-77O11.8, SSX15P, HPRT1P3, TPRX1P1, SPARCL1, WNT6, BTNL3, NOD2, TGFB3, MARK2P6, TOMM22P4, HSPA7, CCR5, SFRP5, SSX1, AC074338.5, THBS4,
RP11-351O1.3, RP11-294C11.7, AC103563.2, CX3CL1, RP11-93O14.1, SPRR2C, IRF8, PCDH19, OR51D1, RP11-81B23.1, DSG4, UNCX, HOXC12, LONRF3, C4B_2, HEY2, RP11-44N21.2, TEX101, AC000374.1, SLAMF8, EPYC, RP3-465N24.5, CXCL14, NDUFB9P3, CXCL9,
SUPT4H1P1, IGHV3-21, RP11-147B8.1, NOTUM, RP11-467M13.3, OR2W5, TSPAN7, GBP5, COL10A1, RP11-231I13.2, UBD, CHRDL2, TRAV8-4, CH17-224D4.2, OR2I1, IGHV3-62, IGLV1-44, LCP2, IGHV5-51, DBX2, MTCO1P9, CST1, GUCY1A1, IGHV3-6, BMP8B,
RP11-349F21.1, CRHR1, OR52J3, DTX1, NKX1-1, HMGB1P25, LY6H, CD1C, FOSB, KIAA1217, LDLRAD4, SELP, LCE3A, MMP11, CH507-42P11.8, STUM, FMOD, RNF148, RP11-388K12.3, PMM2P1, REPS2, SERPING1, ZFHX3, NKD2, ASPN,
C11orf96, KRTAP21-4P, IGLV2-11, SLC17A2, ENPEP, RP11-75L1.6, SETP17, ADGRB1, RP5-1166A24.1, OR52K2, TRIM51EP, GS1-69O6.1, LA16C-349E11.1, NCF4, C4A, IGKV1-39, TRIM67, PI15, RP5-1128N12.2, NR4A3, BHLHE40, CHST15, ARC, XXYAC-YM21GA2.1, HTRA3,
RP11-11A5.1, TPPP3, HSPA6, CTB-88F18.2, CH507-152C13.3, ISM1, NFATC1, CEBPE, BARX1, OLFML2B, RP11-361A21.3, RP3-358H7.1, ATF3, KDM6B, OR5AC2, TPBGL, GOLM1, FNDC1, FZD10, PKNOX2, POU3F3, EGR3, RASD1, IGHV3OR16-6, CXCL13,
RP11-432I13.5, TDRD10, UNC5C, MARK2P5, GRM8, MTCYBP15, RP11-47G11.2, CD74, SFRP2, HMX1, CSRNP1, OR7E110P, IGKV1-8, DLL1, KERA, CXCR3, GEM, LGALS9, CRTAC1, GSG1L, TOMM20P2, SH2D2A, XXBAC-BPG181B23.6, ZIC5, CIMIP4,
FRG2LP, TRAV5, NGFR, SAPCD2P1, PTPRE, TNFAIP3, PDZRN4, GBP2, CDH23, MMP7, RP3-340H11.2, KRTAP10-10, EPSTI1, TBATA, SSTR5, IGLV3-25, KRT16P1, PLXDC2, SULF2, ECM2, NR4A1, MAFB, CDH16, BST2, GSC,
SAA3P, GGT5, GPR101, RP11-603B24.2, KCNN3, PLXDC1, IGHV3-64, IGHV1-46, SPON1, MEIS2, EIF4EBP2P2, PRSS3P3, SORCS2, AEBP1, CIMAP1B, AC008265.2, RP11-89B16.2, PIM1, PMEPA1, LHX8, LEF1, RNF144A, CXXC4, IGKV1D-8, IGHV1-12,
ANO1, KIAA0040, FGD5, TRABD2B, RP11-373A6.1, AC233755.1, IL10RA, NBEAP3, APOL1, C2orf78, AC010184.1, RP11-101K23.1, AXIN2, TSPAN11, MYO18B, ALOX15P2, MTND3P10, IGKV1-12, CLSTN3, TAMALIN, GAS7, IGLV3-10, IGLV3-1, IGF2, FREM1,
C4B, AC092601.1, TYMP, GPR88, C1QTNF6, PER1, HTR1E, PTGDR, JUN, IGHV1-3, GRP, NRARP, TSKU, IGKV1OR22-1, MXRA5, SHC2, GZMB, DRD4, ADAMTS4, NKX3-2, BMP8A, ZNF469, DISP2, HLA-F, IGHVIII-13-1
